cyclin-dependent protein serine/threonine kinase activator activity
Caenorhabditis elegans, Gene Ontology annotations

Binds to and increases the activity of a cyclin-dependent protein serine/threonine kinase.

Identifier: GO:0061575
Parent terms: is a cyclin-dependent protein serine/threonine kinase regulator activity; is a protein serine/threonine kinase activator activity
Aspect: molecular function
Evidence codes: IBA biological aspect of ancestor; IEA electronic annotation; IMP mutant phenotype

Genes annotated directly (4):
- ccnk-1 (Cyclin-like domain-containing protein): enables, IMP (occurs in somatic blastomere; has input cdk-12; occurs in Z2; occurs in Z3; has input cdk-12) PMID:23903194; IBA
- mnat-1 (CDK-activating kinase assembly factor MAT1): enables, IEA
- cdka-1 (Cyclin-dependent kinase 5 activator 1): enables, IEA; IBA
- cit-1.2 (Cyclin-T1.2): enables, IMP (occurs in somatic blastomere; has input cdk-9) PMID:23903194; IBA

Genes annotated directly: enables, IBA (4):
- cit-1.1 (Cyclin-T1.1)
- cks-1 (Cyclin-dependent kinases regulatory subunit)
- cyy-1 (Cyclin-Y)
- Y71G12B.27 (Cyclin-dependent kinases regulatory subunit)
